PMC3146975__F1
Homo sapiens, Harmonizome dataset PFOCR Pathway Figure Associations 2023

Coordinate Regulation of mRNA Decay Networks by GU-rich Elements and CELF1 (Pathway Figure Optical Character Recognition, )

Study: PMC3146975
Link: https://pfocr.wikipathways.org/figures/PMC3146975__F1.html
Set type: pathway

Genes (13):
- GRB2 (growth factor receptor bound protein 2)
- CREM (cAMP responsive element modulator)
- LAT (linker for activation of T cells)
- SYK (spleen associated tyrosine kinase)
- SHB (SH2 domain containing adaptor protein B)
- PPID (peptidylprolyl isomerase D)
- BCL10 (BCL10 immune signaling adaptor)
- SHOC2 (SHOC2 leucine rich repeat scaffold protein)
- MPRIP (myosin phosphatase Rho interacting protein)
- JUNB (JunB proto-oncogene, AP-1 transcription factor subunit)
- CSF1 (colony stimulating factor 1)
- FYN (FYN proto-oncogene, Src family tyrosine kinase)
- SRC (SRC proto-oncogene, non-receptor tyrosine kinase)
